# cuticle chitin biosynthetic process (GO:0006035)

Organism: Drosophila melanogaster
Source: FlyEnrichr library GO Biological Process GeneRIF
Set type: genes linked to the term through PubMed papers that mention both

Genes (11):
- 192347
- 49079
- Burs (Bursicon)
- dyl (dusky-like)
- kkv (krotzkopf verkehrt)
- knk (knickkopf)
- obst-A (obstructor-A)
- obst-E (obstructor-E)
- ovo (ovo)
- Rab11 (Rab11)
- Sur (Sulfonylurea receptor)
